Gene set: abnormality of the knees
Species: Homo sapiens
Database: Harmonizome dataset HPO Gene-Disease Associations
Description: An abnormality of the knee joint or surrounding structures. (Human Phenotype Ontology, HP_0002815)
Link: http://compbio.charite.de/hpoweb/showterm?id=HP:0002815
Set type: phenotype
Association: gene-phenotype associations by mapping disease genes to disease phenotypes
Measurement: association by data aggregation

Genes (175):
ACAN, ADGRG1, AP4B1, ARID1A, ARID1B, ARSB, ARVCF, ATP7A, ATRX, B3GALT6, B3GAT3, BAG3, BAZ1B, BCOR, BHLHA9, BICD2, BPNT2, BRAF, C12orf57, C19orf12, CA2, CANT1, CBS, CCN6, CDC6,
CDT1, CHRNG, CHST3, CLCN7, CLIP2, COL10A1, COL11A1, COL1A1, COL1A2, COL2A1, COL5A1, COL5A2, COL9A1, COL9A2, COL9A3, COMP, COMT, CPT2, CREBBP, CTC1, CTDP1, CTNS, CYP19A1, DDR2, DPM1,
DYM, EBP, EIF2AK3, ELN, ERCC6, ESCO2, EVC, EVC2, EXT1, EXT2, EZH2, FA2H, FBN1, FBN2, FGD1, FGFR3, FKBP10, FLNA, FLNB, GALNS, GBA2, GDF5, GJB2, GLB1, GNPTG,
GP1BB, GPC6, GTF2I, GTF2IRD1, HBB, HIRA, HPGD, HRAS, HSPG2, IDUA, IFT172, IHH, KAT6B, KIF1A, KIF22, KIF5A, KIF7, KRAS, LIFR, LIMK1, LMX1B, MAP2K1, MAP2K2, MATN3, MCOLN1,
MIPOL1, MMP13, MPST, MYH3, NF1, NFIX, NKX3-2, NOTCH2, NSD1, OCRL, ORC1, ORC4, ORC6, PEPD, PHEX, PIEZO2, PIK3R2, PITX1, PLOD2, PTDSS1, PTEN, PTH1R, RAB18, RAB23, RAB33B,
RBM8A, RECQL4, REEP1, RETREG1, RFC2, RMRP, RNU4ATAC, RTN2, RUNX2, SCARF2, SCN9A, SERPINH1, SH3PXD2B, SHOX, SKI, SLC26A2, SLC35A3, SLC52A3, SLCO2A1, SLCO5A1, SMAD3, SMARCA4, SMARCB1, SMARCE1, SOX11,
SPART, SPG11, SRD5A3, STUB1, SULF1, TBC1D7, TBL2, TBX1, TBX2, TBX4, TCTN3, TGFB1, TNFSF11, TPM2, TRPS1, TRPV4, UFD1, VDR, VPS13B, WNK1, WNT7A, XYLT1, ZBTB20, ZFYVE27, ZNF592
